Compound: CL-430469
Species: Homo sapiens
Database: Probes & Drugs

Targets (6):
- HPGD (15-hydroxyprostaglandin dehydrogenase): biochemical pActivity 4.5
- RORC (RAR related orphan receptor C): biochemical pActivity 4.85
- MAPT (microtubule associated protein tau): biochemical pActivity 5.15
- RAD51 (RAD51 recombinase): biochemical pActivity 5.04
- ALDH1A1 (aldehyde dehydrogenase 1 family member A1): biochemical pActivity 5.45
- DNAB: biochemical pActivity 4.53
